Organism: Homo sapiens
Source: CellMarker 2.0
Tissue: Undefined
Condition: Solid tumor

Marker genes (5):
- NCR1 (natural cytotoxicity triggering receptor 1): experiment (PMID 32714321)
- NCR2 (natural cytotoxicity triggering receptor 2): experiment (PMID 32714321)
- NCR3 (natural cytotoxicity triggering receptor 3): reported as NKp30; experiment (PMID 32714321)
- NCAM1 (neural cell adhesion molecule 1): reported as CD56; experiment (PMID 32714321)
- B3GAT1 (beta-1,3-glucuronyltransferase 1): reported as CD57; experiment (PMID 32714321)

Cell type: Natural killer cell, Undefined, Solid tumor
Cell Ontology: CL:0000623
Papers: Prognostic Significance of Tumor-Infiltrating Natural Killer Cells in Solid Tumors: A Systematic Review and Meta-Analysis. Frontiers in immunology 2020 (PMID 32714321)
